GO term: proton-transporting two-sector ATPase complex, proton-transporting domain
Species: Candidozyma auris
Database: Gene Ontology annotations
Description: A protein complex that forms part of a proton-transporting two-sector ATPase complex and carries out proton transport across a membrane. The proton-transporting domain (F0, V0, or A0) includes integral and peripheral membrane proteins.
Identifier: GO:0033177
Parent terms: is a membrane protein complex; part of proton-transporting two-sector ATPase complex
Child terms with annotated genes: proton-transporting V-type ATPase, V0 domain (13)
Aspect: cellular component
Evidence codes: IEA electronic annotation

Genes annotated directly: part of, IEA (6):
- B9J08_001784
- B9J08_004933
- B9J08_005509
- CJI97_002445
- CJI97_005017
- CJI97_005591

Further genes annotated to more specific terms (7):
CJI97_001244, B9J08_001677, CJI97_005303, CJI97_002339, B9J08_005221, B9J08_003537, B9J08_001360
